Gene set: vesicle organization (GO:0016050)
Species: Caenorhabditis elegans
Database: WormEnrichr library Coexpression Predicted GO Biological Process 2018
Set type: genes predicted for the term from their co-expression with genes already linked to it

Genes (200):
unc-17 unc-7 ser-3 pde-4 F21D12.3 dkf-2 egl-2 unc-80 aex-3 flp-22 egl-47 sulp-1 unc-79 npr-16 gbb-2 lgc-10 ins-1 cpx-1 aex-6 npr-18 cal-4 F43C9.2 odr-3 tyra-3 ser-4
trp-1 acr-19 mec-2 amt-2 mef-2 K09E9.4 pde-1 rbf-1 ubc-17 nlp-7 sng-1 egl-21 ptl-1 acc-4 tom-1 snt-3 kin-1 sad-1 mod-1 cdka-1 dlk-1 unc-103 glc-3 lgc-39 K11H12.9
plc-1 sod-4 unc-58 tbc-16 pdfr-1 dop-6 npr-17 dop-3 flp-9 mapk-15 jun-1 unc-2 flp-18 ins-18 abts-3 M03C11.1 glr-5 dop-2 cal-2 E02A10.3 cpna-4 npr-27 twk-17 flp-16 snt-1
clp-4 camt-1 klu-2 cdkl-1 lite-1 qui-1 lgc-50 nhr-6 lgc-56 gnrr-4 npr-1 rab-37 tpa-1 jnk-1 madd-4 tbc-8 lgc-30 unc-41 dgk-1 F10E7.9 snt-4 aat-5 tig-2 lgc-41 glr-3
lgc-58 pde-3 cpna-5 che-12 rga-6 unc-77 gpa-14 kcnl-2 unc-18 unc-73 ckr-2 gpa-7 syd-1 F54C9.7 dop-5 lgc-55 ser-7 lron-14 dyn-1 ncx-4 sol-1 cat-1 bug-1 unc-47 ubc-21
cmk-1 cka-2 nac-3 lgc-46 mgl-3 rimb-1 rgs-3 trk-1 cfi-1 ins-17 tag-180 cho-1 eat-4 flp-21 dop-1 lgc-57 olrn-1 sta-1 gar-3 rab-3 ida-1 avr-14 ser-2 unc-43 unc-25
glc-4 flp-1 klu-1 sbt-1 K03A1.4 snn-1 odr-2 lgc-38 nca-2 nlp-1 ccb-1 irk-1 ceh-24 twk-48 cha-1 amt-3 gar-1 trp-2 casy-1 scd-2 clip-1 npr-3 twk-29 gar-2 acy-2
tyra-2 unc-9 gbb-1 twk-7 C01C4.3 nlp-14 unc-13 snt-5 mod-5 gpc-1 gpcp-1 gpa-2 daf-37 flp-7 unc-10 cal-8 kvs-1 daf-5 unc-14 ckk-1 egl-36 gpa-3 marc-5 cab-1 twk-43
